Disease: spermatogenic failure 56
Species: Homo sapiens
Database: GenCC gene-disease validity submissions
Identifier: MONDO:0030430

Genes (1):
- DNAH10 (dynein axonemal heavy chain 10): limited (autosomal recessive, Ambry Genetics); moderate (autosomal recessive, ClinGen) PMID:11175280 PMID:23682429; strong (autosomal recessive, PanelApp Australia) PMID:34237282
